microRNA set: beta-catenin-TCF complex assembly (GO:1904837)
Species: Homo sapiens
Database: miEAA, GO Annotations indirect mature

microRNAs (167):
hsa-miR-6133, hsa-miR-625-5p, hsa-miR-6870-5p, hsa-miR-6756-3p, hsa-miR-6825-5p, hsa-miR-7843-5p, hsa-miR-1301-3p, hsa-miR-6739-5p, hsa-miR-1306-5p, hsa-miR-15b-5p, hsa-miR-597-3p, hsa-miR-6838-5p, hsa-miR-3147, hsa-miR-497-5p, hsa-miR-6867-3p, hsa-miR-4796-3p, hsa-miR-494-3p, hsa-miR-92a-1-5p, hsa-let-7g-5p, hsa-miR-6834-5p, hsa-miR-6832-3p, hsa-miR-6748-5p, hsa-miR-6729-3p, hsa-miR-196b-5p, hsa-miR-1224-3p,
hsa-miR-424-5p, hsa-let-7b-5p, hsa-miR-4689, hsa-miR-4758-3p, hsa-let-7e-5p, hsa-miR-346, hsa-miR-1224-5p, hsa-miR-4685-3p, hsa-miR-4446-5p, hsa-miR-6849-3p, hsa-miR-34a-5p, hsa-miR-4469, hsa-miR-98-5p, hsa-miR-4260, hsa-miR-760, hsa-miR-449b-5p, hsa-miR-675-5p, hsa-miR-92b-3p, hsa-miR-8085, hsa-miR-6511b-3p, hsa-miR-7855-5p, hsa-miR-615-3p, hsa-miR-1252-3p, hsa-miR-130b-3p, hsa-miR-4500,
hsa-miR-1915-3p, hsa-miR-6793-5p, hsa-miR-6778-5p, hsa-miR-4287, hsa-miR-5047, hsa-miR-3126-5p, hsa-miR-6129, hsa-miR-4447, hsa-miR-4706, hsa-miR-30c-5p, hsa-miR-3189-5p, hsa-miR-3127-3p, hsa-miR-3153, hsa-miR-4466, hsa-let-7f-5p, hsa-miR-6735-5p, hsa-miR-6720-5p, hsa-miR-449a, hsa-miR-9-5p, hsa-miR-6855-3p, hsa-miR-4728-5p, hsa-miR-296-3p, hsa-miR-6879-5p, hsa-miR-16-5p, hsa-miR-6764-5p,
hsa-miR-6875-5p, hsa-miR-4458, hsa-miR-3118, hsa-miR-6733-5p, hsa-miR-5591-5p, hsa-miR-6127, hsa-miR-6858-5p, hsa-miR-195-5p, hsa-miR-4439, hsa-let-7a-5p, hsa-miR-5584-5p, hsa-miR-520d-5p, hsa-miR-920, hsa-miR-4723-5p, hsa-miR-4300, hsa-miR-510-3p, hsa-miR-6862-3p, hsa-miR-1227-5p, hsa-miR-6090, hsa-miR-202-3p, hsa-miR-3175, hsa-miR-4513, hsa-miR-302a-5p, hsa-miR-3928-3p, hsa-let-7i-5p,
hsa-miR-524-5p, hsa-miR-3616-3p, hsa-miR-486-3p, hsa-miR-4749-5p, hsa-miR-134-5p, hsa-miR-92a-3p, hsa-miR-18a-3p, hsa-miR-222-3p, hsa-miR-6741-5p, hsa-miR-4436b-3p, hsa-miR-4665-5p, hsa-miR-30c-1-3p, hsa-miR-6516-5p, hsa-miR-4726-3p, hsa-miR-877-5p, hsa-miR-5197-3p, hsa-miR-324-3p, hsa-miR-1294, hsa-miR-149-3p, hsa-miR-6828-5p, hsa-miR-7156-3p, hsa-miR-6731-5p, hsa-miR-5699-5p, hsa-miR-218-5p, hsa-miR-6784-3p,
hsa-miR-766-3p, hsa-miR-1913, hsa-miR-6759-5p, hsa-miR-27a-3p, hsa-miR-6134, hsa-miR-6827-5p, hsa-let-7c-5p, hsa-miR-6130, hsa-miR-6883-5p, hsa-let-7d-5p, hsa-miR-3136-5p, hsa-miR-1275, hsa-miR-4472, hsa-miR-186-5p, hsa-miR-4525, hsa-miR-34c-5p, hsa-miR-15a-5p, hsa-miR-6511a-3p, hsa-miR-92a-2-5p, hsa-miR-4632-5p, hsa-miR-6512-3p, hsa-miR-3915, hsa-miR-7113-3p, hsa-miR-4510, hsa-miR-5698,
hsa-miR-93-5p, hsa-miR-646, hsa-miR-4660, hsa-miR-7854-3p, hsa-miR-6726-5p, hsa-miR-6857-3p, hsa-miR-1229-3p, hsa-miR-5010-5p, hsa-miR-3646, hsa-miR-744-5p, hsa-miR-6840-3p, hsa-miR-125b-5p, hsa-miR-6785-5p, hsa-miR-7111-5p, hsa-miR-106b-5p, hsa-miR-320a-3p, hsa-miR-1233-5p
